microRNA set: Adipogenesis genes
Species: Mus musculus
Database: miEAA, miRPathDB WikiPathways mature

microRNAs (25):
mmu-miR-29a-3p, mmu-miR-106a-5p, mmu-miR-410-5p, mmu-miR-146a-5p, mmu-miR-10a-3p, mmu-miR-181c-3p, mmu-miR-96-3p, mmu-miR-106b-5p, mmu-miR-20a-5p, mmu-miR-467b-5p, mmu-miR-27a-5p, mmu-miR-155-5p, mmu-miR-346-3p, mmu-miR-3090-5p, mmu-miR-23b-5p, mmu-miR-23b-3p, mmu-miR-7001-3p, mmu-miR-144-3p, mmu-miR-23a-3p, mmu-miR-27b-3p, mmu-miR-135a-2-3p, mmu-miR-29b-2-5p, mmu-miR-203-5p, mmu-miR-27a-3p, mmu-miR-24-2-5p
